plasma membrane to endosome transport
Canis lupus familiaris, Gene Ontology annotations

Transport of a vesicle from the plasma membrane to the endosome.

Identifier: GO:0048227
Parent terms: is a vesicle-mediated transport
Aspect: biological process
Evidence codes: IBA biological aspect of ancestor; IEA electronic annotation; ISS sequence or structural similarity

Genes annotated directly (8):
- COMMD1 (copper metabolism domain containing 1): involved in, IBA
- RAB35 (RAB35, member RAS oncogene family): involved in, IEA
- RAB5A (RAB5A, member RAS oncogene family): involved in, ISS; IEA
- RAB5C (RAB5C, member RAS oncogene family): involved in, ISS; IEA
- SGSM3 (small G protein signaling modulator 3): involved in, IEA
- SORT1 (sortilin 1): involved in, IEA
- TBC1D21 (TBC1 domain family member 21): involved in, IBA
- USP6NL (USP6 N-terminal like): involved in, IBA; IEA
